# cytoplasmic side of late endosome membrane

Organism: Mus musculus
Source: Gene Ontology annotations
Aspect: cellular component
Evidence codes: IBA biological aspect of ancestor; IEA electronic annotation; ISO sequence orthology; ISS sequence or structural similarity

The leaflet of the late endosome membrane that faces the cytoplasm, including any protein embedded in, attached to, or peripherally associated with it.

Genes annotated directly (4):
- Stard3 (StAR related lipid transfer domain containing 3): is active in, IEA; ISO
- Cdip1 (cell death inducing Trp53 target 1): is active in, IBA | located in, ISS; IEA; ISO
- Litaf (LPS-induced TN factor): is active in, IBA | located in, ISS; IEA; ISO
- Litafd (LITAF domain containing): is active in, IBA

Identifier: GO:0098560
Synonyms: external leaflet of late endosome membrane; external side of late endosome membrane
Parent terms: is a cytoplasmic side of endosome membrane; part of late endosome membrane
